Organism: Homo sapiens
Source: DSigDB
Evidence: ChEMBL activity

Targets (1):
- CYP1A2 (cytochrome P450 family 1 subfamily A member 2): AC50 1995.26 nM

Compound: EIPA
